# ATAC complex

Organism: Homo sapiens
Source: Gene Ontology annotations
Aspect: cellular component
Evidence codes: IBA biological aspect of ancestor; IDA direct assay; IEA electronic annotation

A chromatin remodeling complex that regulates transcription via acetylation primarily of nucleosomal histones H3 and possibly H4. Shares the histone acetylation (HAT) module of GCN5/PCAF-ADA2-ADA3-SGF29 (or orthologs) with the related SAGA complex (GO:0000124). Contains HAT subunits GCN5 or PCAF in a mutually exclusive manner. In addition to the HAT module contains DR1/NC2B, KAT14, MBIP, WDR5, YEATS2 and ZZZ3 or orthologs. Also regulates the activity of non-histone targets and orchestrates mitotic progression by regulating Cyclin A degradation through acetylation.

Genes annotated directly (14):
- TADA3 (transcriptional adaptor 3): part of, IDA PMID:18838386; IDA PMID:19936620; IEA
- MAP3K7 (mitogen-activated protein kinase kinase kinase 7): part of, IDA PMID:18838386
- DR1 (down-regulator of transcription 1): part of, IDA PMID:18838386; IDA PMID:19936620; IEA
- MBIP (MAP3K12 binding inhibitory protein 1): part of, IDA PMID:18838386; IDA PMID:19936620; IEA
- KAT2A (lysine acetyltransferase 2A): part of, IDA PMID:18838386; IDA PMID:19936620; IBA; IEA
- SGF29 (SAGA complex associated factor 29): part of, IDA PMID:18838386; IDA PMID:19936620; IEA
- YEATS2 (YEATS domain containing 2): part of, IDA PMID:18838386; IDA PMID:19936620; IBA; IEA
- TADA2A (transcriptional adaptor 2A): part of, IDA PMID:19936620; IEA
- POLE4 (DNA polymerase epsilon 4, accessory subunit): part of, IDA PMID:18838386
- ZZZ3 (zinc finger ZZ-type containing 3): part of, IDA PMID:19936620; IEA
- KAT14 (lysine acetyltransferase 14): part of, IDA PMID:18838386; IDA PMID:19936620; IEA
- KAT2B (lysine acetyltransferase 2B): part of, IDA PMID:18838386; IBA; IEA
- POLE3 (DNA polymerase epsilon 3, accessory subunit): part of, IDA PMID:18838386
- WDR5 (WD repeat domain 5): part of, IDA PMID:18838386; IDA PMID:19936620; IEA

Identifier: GO:0140672
Synonyms: Ada two A containing complex; Ada Two-A containing complex; Ada-Two-A-containing complex; ADA2A-containing complex; G-ATAC complex; KAT2A-containing ATAC complex
Parent terms: is a SAGA-type complex
